GO term: membrane tubulation
Species: Sus scrofa
Database: Gene Ontology annotations
Description: A membrane organization process resulting in the formation of a tubular projection. This may face inwardly (as in tubular membrane invaginations) or outwardly (as in endosomal tubules).
Identifier: GO:0097749
Parent terms: is a membrane organization
Child terms with annotated genes: endosome membrane tubulation (3)
Aspect: biological process
Evidence codes: IEA electronic annotation

Genes annotated directly (1):
- DNM2 (dynamin 2): involved in, IEA

Further genes annotated to more specific terms (3):
MICALL2, SNX1, TMCC1
